# negative regulation of microtubule polymerization (GO:0031115)

Organism: Rattus norvegicus
Source: miEAA, GO Annotations indirect mature

microRNAs (3):
rno-miR-187-3p, rno-miR-26a-5p, rno-miR-290
